Organism: Rattus norvegicus
Source: Rat Genome Database disease ontology annotations (part 2 of 3)
Evidence codes: ISO sequence orthology

Genes annotated directly: ISO from ClinVar, continued:
Dcaf1, Tmed4, She, Klf5, Plcg1, Las1l, Nucks1, Mapre3, Ocel1, Coxfa4l2, Rpl12, Nars2, Msra, Trafd1, Med24, Ndufb9, Capn10, Cnot12, Polr1b, Psma1, Asb11, Thsd4, Hdac6, Ttc7a, Neu3,
Ogt, Papss2, Nfe2l2, Kctd5, Mettl23, Pus7l, Fcho1, Ago4, Pmm1, Baz1a, Mesp1, Cfap45, Brwd1, Ccdc68, Ephx4, Flt4, Nphp4, Ncapd2, Tmem62, Impdh1, Tnfaip3, Jak1, Llgl1, Lhfpl2, Dapp1,
Med16, Supt3h, Sts, Ripk2, Chrdl2, Nhsl2, Parp2, Relb, Slc2a9, Lrrc4b, Shc4, Ankrd12, Aamp, Pstpip1, Rpa1, Wdr70, Emg1, Sar1b, Elfn2, Nipa2, Aifm2, Vps8, Stk40, Cyld, Zc3h7b,
Tars2, Pde2a, Rangap1, Arhgef1, Plbd1, Anapc1, Tbc1d12, Pdpn, Pin1, Dab2, Niban2, Clta, Zmpste24, Parp3, Ift81, Tbx19, H3f3b, Cpm, Ppa2, Commd7, Phka2, Trpv2, Ehmt2, Slc60a1, Dis3l,
Rc3h1, Asmtl, Ganab, Ppp2cb, Foxa1, Tmt1a, Znf81, Cstf1, Rdh8, Tut7, Aspg, Stx6, Slc26a11, Sacs, Aacs, Prrg2, Tapbp, Npm1, Chn2, Adamts3, Rgl2, Man2b1, Fam187b, Spns1, Ywhab,
Slitrk4, Gpn3, Stim2, Eif2b3, Mplkip, Ache, Plpp7, Casc3, Leo1, Tubgcp2, Dnajb12, B4gat1, 4933427D14Rikl, Dync2li1, Wdr88, Cd300a, Lama3, Rcor2, Tle5, Lman2, Mdga2, Gipr, Wdr33, Uggt2, Stard8,
Bex1, Mettl9, Stk33, Abraxas1, Cep78, Timm17b, Polr1e, Slc39a11, Sgip1, Lmtk2, Vstm2a, Ptprk, Pdxdc1, Itih6, Col5a2, Prmt2ip, Brd2, Wdr90, Mllt1, Setd5, Ubr7, Ankrd17, Rps2, Mrps2, Ca14,
Kif19, Kcnq4, Nae1, Prcp, Acad10, Ankrd16, Catsperb, Ism2, Rnf31, Il1rapl1, Ccdc39, Arap3, Cd164, Tuba1a, Pttg1ip, Pcdh11x, Mast2, Snap47, Ubap2l, Cpped1, Ift52, Fbxl18, Hcls1, Prtfdc1, Daw1,
Poli, Snai1, Creb3l4, Cdh17, Cimip2c, Ric8b, Pla2g3, Atp4a, Cep95, Arl16, Tacr2, Tead4, Prkx, Wdr7, Tbc1d25, Inpp1, Hint2, Mpp4, Gmppb, Ints13, Nup133, Dlgap5, Slc71a1, Lrrc23, Csad,
Cct6a, Emb, Hip1r, Acacb, Aoah, Bco2, Farp1, Pros1, Dync2i2, Cep128, Fam91a1, Psmb8, Usp32, Arhgap44, Nmu, Zfp473, Cacnb4, Robo3, Xaf1, Tmem44, Wdr72, Unc5cl, Prpf40b, Capzb, Ano10,
Tmem131l, Nptx2, Zc3h12b, Vps41, Krt18, Grin3a, Man1a1, Acoxl, Klk1c10, Myo18a, Mideas, Ybx3, Yeats4, Mmp28, Adar, Ripor1, Tbcb, Fads2, Tedc1, Etfb, Dsg1, Tcaim, Akap17a, Esrrb, Czib,
Cenpt, Cps1, Zfp687, Mospd3, Ddx47, Ppp1r10, Vill, Dpy19l3, Stard3nl, Alox15b, Rpap1, Atxn7l3, Mttp, Mmab, Strada, Uck2, Brd8, Cacna1b, Col8a2, Ankrd7, Odc1, Skap1, Npr3, Pnma8a, Wnt6,
Rmnd5b, C8g, Mvd, Cit, Usf3, Dgkb, Bhmt, Zc3hav1l, Sgsm2, Nploc4, Dmtn, Prkab2, Msh6, Ndst1, Anks3, Pcf11, Hcn4, Fxyd7, Nkap, Cd70, Cdc34, Trim21, Mul1, Uprt, Siglec1,
Frmd4b, Nectin4, Nrxn1, Kdm3b, Cyb5rl, Cyp26b1, Nup54, Fubp3, Cyren, Ppp1r9a, Myef2, Map2k6, Ikbke, Spred3, Zfhx4, Il1rapl2, Cd151, Slc22a3, Mgat4b, Exoc7, Isyna1, Has2, Slc66a1, Aff4, Agpat2,
Adamtsl4, Itga1, Nubp1, Coro2b, Npr2, Dennd1b, Abr, Cabin1, Nkx3-1, Mbd5, Nalf2, Ppp1cb, Dusp15, Txnrd1, Coxfa4, Ktn1, Sp100, Naca, Fam241a, Sgsm1, Slitrk2, Spaca9, Cul2, Gdap2, Phf3,
Fbxo38, Tpx2, Myct1, Wwtr1, Katnal2, Aoc2-ps1, Spock1, Abt1, Abcc10, Npepps, Pnpla7, Lrrc28, Mug6, Prex2, Armcx1, Cuta, Daglb, Gk5, Anxa6, Nkx3-2, Wdr76, Chmp7, Aadat, Atosa, Psmd14,
Dnaja1, Slco1c1, Spata6, Cd180, Stx12, Klhl24, Hspa4, Kcnq1, Ccdc73, Smug1, Stk36, Mtch1, Lonrf3, Cds1, Rere, Tamalin, Mipol1, Pkp2, Pspc1, Gpat4, Pdlim2, Tmem192, Pof1b, Tab2, Cdkal1,
Rsu1, Cdh22, Hacl1, Pnpla6, Mmadhc, Ulk1, Pla2g4a, Nop58, Rexo1, Upk3b, Wdsub1, Mettl25, Gde1, Tceal1, Camkk1, Ube2a, Igsf9, Usp40, Ufsp2, Ppp6c, Med13, Ahcy, Krt20, Anxa4, Colgalt2,
Sec16a, Pcif1, Flot2, C1ql1, Hook3, Dtx1, Rtf1, Ttc39b, Ppargc1a, Tesk2, Il23a, Zfp707, Zfp318, Zfx, Mia3, Svopl, Wasf2, Akr1a1, Cd74, Sh3tc2, Lysmd2, Fbxw7, Mroh8, Hgsnat, Dnah17,
Meioc, Igsf21, Plpp1, Slit3, Suz12, Sfi1, Trmt112, Ece1, Upp2, Mmp7, Agap1, Ube2m, Noc2l, B9d2, Aven, Trpt1, Ptcd2, Pik3r1, Cngb1, Qtrt1, Cby1, Dnpep, Rrm2b, Virma, Etv2,
Fermt1, Krt14, Dtnb, Spmip4, Tmem184c, Dlk2, Mat2a, Cnih4, Dmrta2, Wnk3, Gtf2f2, Gramd1a, Atp6v1g3, Slc7a1, Myom2, Cd99, Meak7, Fam193b, Slc4a8, Lsg1, Zfp207, Tmem273, Atp2c1, Mbd2, Rnf150,
Tp53i13, Med1, Smcr8, Cbx1, Rhobtb2, Mlph, Slfn9, Hnrnpl, Nars1, Dipk1b, Adprhl1, Tecpr2, Ugcg, Nde1, Polrmt, Ptpru, Gdap1l1, Hkdc1, Usp8, Ubn2, Inppl1, Nudt13, Psd2, Map3k5, Ndufa5,
Brcc3, Slc12a9, Meltf, Slc11a1, Cntln, Abcc2, Plch1, Tspan3, Zfp26, Grm8, Dnmt3b, Nrp1, Col23a1, Gas2l2, Mss51, Git2, Cnksr3, Pigq, Tra2a, Nkain2, Phlpp2, Gpam, Nfic, Rnf10, Tprg1l,
Suv39h1, Dhx37, Shmt1, Decr2, Bsdc1, Efl1, Col7a1, Edem3, Zfp619, Got2, Cdk13, Slc39a8, Gsc, Arl6ip1, Scyl1, Slc25a53, Gps2, Taok1, Cul3, Znhit6, Met, Dpp6, Kmt2a, Tmem154, Ero1a,
Npffr2, Crybb2, Plxnb1, Rasgef1c, Gna13, Gpaa1, Selenok, Irs1, Crybg1, Ttc21a, Serinc2, Slc12a6, Apol9a, Zdhhc5, Bcl2l12, Slc25a10, Aqp3, Prpf6, Zdhhc1, Zmym2, Pcgf5, Zfp251, Eps15l1, Vipas39, Abhd17c,
Card10, Dcaf5, Alcam, Mettl16, Prpf8, Mecr, Kirrel3, Rusf1, Pim2, Ms4a6a, Fau, Taok2, Clec16a, Vps37c, Asap1, Atp10d, Camsap1, Eif5b, Lrriq3, Mfsd12, Mrfap1, Zwint, Vwa3a, Tmem167a, Ccdc158,
Crtc1, Map3k7cl, Entpd4, Bicral, Col24a1, Ubxn4, Atp2b3, Dkc1, Cfap47, Apool, Psmd10, Epha5, Fgf13, Vstm2l, Gale, Galnt3, Tmed9, Grid1, Mtss1, Lrif1, Lamb3, Sh3gl1, Sulf2, Dgcr6, Pdlim7,
Spocd1, Trmt44, Cyb561d1, Cadps, Pcsk7, Elmo3, Rps6ka2, Parp6, Tmem150c, Vps72, Clasp1, Gstcd, Dcaf12l1, Phf21a, Atp1a2, Glyr1, Ctnna1, Dctn2, Lrp2, Cfap119, Cmtm7, Ppp4c, Sytl4, Bltp1, Tcf4,
Cd274, Pum3, Fmo3, Zdhhc13, C1qtnf12, Hsd17b4, Saxo5, Dnai3, Fam177a1, Frmd3, Slc61a1, G2, Rfng, Stard5, 6430548M08Rikl, Adgre5, Tbl3, Bdkrb2, Gimap8, Adarb1, Grb14, Pafah1b3, Prdx1, Mphosph8, Btf3,
Gatad2a, Il13ra2, Eef1g, Spg21, Rbm17, Baz2b, Vwa2, Efs, Ppp4r3a, Trim15, Txnrd2, Sf3b6, Fam149a, Stxbp3, Trim5, Mrpl33, Atpaf2, Lss, Ctsk, Tlr1, Otud6b, Gdpd1, Stat5b, Prkd3, Trap1,
Cxcl13, Kctd18, C5h1orf122, Xpr1, Acsf2, Orai2, Qtrt2, Creb3l2, Snrnp25, Pgap6, Ephx1, Slc25a21, Sik1, Sh2b3, Ralgapb, Phkg2, Cltc, Eny2, Epb41, Kiz, Aph1a, Cbl, Cd99l2, Aasdh, Acadvl,
Mlc1, Supt16h, Lama4, Rassf7, Arsb, Ilkap, C1h11orf16, Rbfox2, Rnf44, Ncf2, Cops7a, Itpk1, Mecom, Reep2, Gpsm1, Tle3, Cgn, Dffa, Oaf, Slc68a1, Dennd6a, Kif3c, Spock2, Aebp2, Poln,
Ifrd2, Eomes, Arsg, Ubr3, Gsdmd, Ttc8, Kctd15, Il12rb1, Togaram2, Fam3a, Ppp2r3b, Arl4a, Rnf216, Map7d1, Pprc1, Ermn, Arhgef18, Tmed1, Plekha2, Cyb5a, Acp6, Mapk8ip3, Cdk5rap1, Appbp2, Xpo5,
Synpo2, Abhd4, Cercam, Ybx1, Gsap, C10h16orf89, Jrk, Klhl2, Btbd3, Setdb1, Ssh3, Mapk3, Cep112, Tnpo2, Scml2, Klk10, Enpp4, Traf7, Grik2, Tm9sf2, Itga2b, Spata18, Sardh, Zswim4, Ulk4,
Adam8, Tnk1, Clec10a, Gltp, Ccdc92, Ino80d, Vps51, Psmc3, Usp5, Lgals8, Hs1bp3, Jag1, Chd7, Cobl, Foxp3, Sec23b, Arhgef11, Nprl2, Slc25a12, Cdk5rap2, Maneal, Epyc, Pld2, Asxl1, Dlg2,
P3h4, Chaf1b, Oxa1l, Plrg1, Tmem102, Copz2, Catsperg, Zc3h3, Ptgis, Kdm5b, Fez2, Dnttip1, Paqr8, Ralgps2, Dnal1, Crybg2, Rapgef3, Sgtb, Atp6v0a2, Man2b2, Pemt, Rela, Pcolce, Hacd2, Psma2,
Micu3, Pdzd8, Zfp280c, Tanc1, Map2k5, Myo9a, Rad9a, Podn, Rnaseh2b, Ptdss1, Tmbim4, Mycbpap, Zbtb4, Rps14, Gmpr2, Snrpd2, Ank2, Senp2, Abcd1, Pik3cb, Ddr2, Dusp29, Tgs1, Nupr1, Gpr108,
Adi1, Ift88, Colgalt1, Kcnh4, Gopc, Crtam, Calcoco2, Chi3l1, Plpbp, Trpm5, Cdca8, Pkdcc, Grk6, Plekhg3, Ttc14, Ppfibp1, Def6, Cep170b, Cyp2s1, Lcorl, Adrb3, Usp43, Selenof, Armcx3, Agxt2,
Sppl3, Atp7a, Tmem97, Morn1, Mast4, Ppp2r5d, Kptn, Thoc5, Wdr13, Ube2j1, Zfp516, Slc44a3, Ube2u, Ipo4, Myh9, Klhdc8a, Rpl6, Frem2, Cdin1, Ecm1, Mfsd1, Cd101, Pwwp2a, Erbb3, Eif2b2,
Casz1, Tp53inp2, Eri3, Sp140, Ephb4, Ica1l, Galnt7, Parm1, Rsph1, Impdh2, Tent5c, Rtn4ip1, Prkn, Sema4f, Arid5a, Orc4, Il34, Fbf1, Msr1, Sh3yl1, Psmb1, Itgb1, Klhl8, Ndufb11, Akt3,
Slc3a1, Slmap, Axl, Eif2ak1, Prag1, Lcat, Zbtb41, Papss1, Celsr2, Aspm, Saxo4, Fbxw11, Polk, Abl1, Lgals4, Rlig1, Klhl13, Hdlbp, Nwd1, C1h10orf90, Lonp1, Tdrkh, Tex11, Erbb2, Slc46a1,
Dazap1, Pdia4, Rbms1, Tipin, Foxo4, Gstz1, Ahsa1, Igfbp5, Ttl, Cmc1, Tle2, Kctd2, Scin, Pth2r, Vps33a, Cuedc2, Nucleolin, Tuba1b, Ppef2, Naa60, Cndp2, Rsl1d1, Zbtb8b, Qrich2, Rbp7,
Ccdc81, RT1-Ha, Crb1, Map7d3, Samd9, Atp6v0a1, Dbx1, Pde5a, Gpc1, Rufy2, Zfp382, Ndufs2, Mid2, St13, Crtc2, Eif4b, Afap1l2, Nup153, B9d1, Srgap3, Zfr2, Mtmr10, Sirt6, Dip2c, RT1-CE16,
Bcl7a, Exosc10, Kcns3, Prune2, Dcaf8, Gpc4, Ddx43, Tbck, Rcan3, Exph5, Srpk3, Atmin, Npas3, Ctdsp1, Zfp628, Slc44a1, Lhx6, Adh5, Abcg1, Cd3g, Sytl2, Amot, Lime1, Six4, Dchs2,
Ccdc160, Gbp4, Mrps27, Bex5l1, Qrich1, Hdac5, Tmem164, Zmynd12, Zcchc14, Kdm5d, Arhgef3, Alg13, Copb1, Cthrc1, Ash1l, Spns3, Ric1, Rubcnl, Ensa, Mical2, Zbtb34, Xrn1, Kiaa0930, Slc1a5, Phlpp1,
Akap8l, Fsip2, Phtf1, Bnip1, Clstn1, Rnf141, C2cd2l, Mknk1, Slc25a30, Arl5a, Coro2a, Dsel, Cd86, Mast3, Tmem150a, Cyp2j4, Fkbp9, Cacna1g, Zswim5, Kif21b, Ppp1r8, Zranb3, Mok, Pxk, Flii,
Fhl2, Ppp2r5a, Akap14, Agap2, Ect2l, Hmga2, Tmod1, Dstyk, Cct3, Zfyve9, Phip, Pecr, Chga, Rdm1, Tf, Slc7a3, Tsc2, Tspan32, Usp10, Olfml3, Atp5pf, Astn2, Cdyl2, Exoc2, Mrpl44,
Rab18, Pgls, Fhod1, Lrrfip1, Lepr, Ssbp3, Fus, Zmynd11, Arid4b, Elmo1, Stub1, Nfrkb, Elapor2, Fam221a, Nid1, Tspan15, Rinl, Ikbkg, Prpf40a, Prkch, Tcf7, Slc6a6, Mybl1, Dlgap2, Orai3,
Tspan12, Mrpl52, Ltn1, Coasy, Pgrmc1, Cdca2, Eif5, Tada1, Esco1, Wasf3, Socs5, Tmbim6, Slc12a7, Fndc3a, Ca13, Nedd1, Map2k7, Npffr1, Prpf19, Gpr137b, Top2a, Pcolce2, Sdhb, Fmn2, Klhdc2,
Rac2, Itpripl1, Phpt1, Pclaf, Rrm1, Kiaa1614, Sel1l3, Cep162, Sdcbp, Nlrp1a, Ebi3, Scaf1, Slc27a3, Mus81, Hvcn1, Klhl35, Letmd1, Gpr50, Dennd6b, Tial1, Scn1a, Foxp4, Fndc7, Nrcam, Gcdh,
Tmem171, Cacul1, Cpeb3, Pola1, Apmap, Serpinb5, Ccn4, Mill2, Slu7, Id4, Jmy, Bach1, Mpg, Gpd2, Naxe, Rfx1, Dennd11, Jph3, R3hcc1l, Zfp689, Usp49, Plekhf1, Mink1, Mrm1, Chic2,
Pabir2, Sin3a, Atl2, Ces4a, Gab1, Med10, Iqcb1, Ociad1, Pdzrn3, Atg2b, Ppil3, Myo6, Cox7a1, Wdr27, Arrb1, Myo5b, Adcy8, Cd79a, Fndc1, Fbxo16, Pofut2, Clpx, Meig1, Psmd11, Ppp3ca,
Ncaph, Spag9, Clec7a, Ctnnbl1, Tkt, Trak1, Tssk3, Sbf1, Apom, Calr3, Kcnk7, Babam2, Bzw2, Rpl38, C15h14orf93, Tsr3, Rasgrp4, Tfe3, Wdr59, Acvr1, Nelfa, Psmd12, Cux2, Magohb, Snrpf,
Ano1, Pdcd2, Cd55, Tmed6, Nckap1l, Desi1, Cpne1, Zp3, Ugdh, Pnkp, C9orf72, Hcfc1r1, Rcc1l, Polm, Atg4a, Rhou, Fbxo28, Lmtk3, Ddx3y, Unc45a, Yipf2, Kdf1, Klhdc4, Slc35a2, Aanat,
Mettl26, Taf3, Snx7, Slc7a10, Ntrk1, Ttll10, Camsap3, Tmem201, Dpysl2, Ssc4d, Itfg2, Vwa7, Abca13, Cwc22, Gabrd, Tvp23a, Lrch4, Xpo6, Clic5, Faah, Ccdc136, C8h3orf62, Map2k1, Llgl2, Chrna10,
Recql4, Zmynd8, Zfp839, Ergic2, Usp38, Rfc2, Glmp, Itm2b, Cbln4, Plaa, Cdh6, Cd2bp2, Inpp5f, Elac2, Zkscan2, Adgra2, Golt1a, Atg9b, Arhgap36, Mef2c, Acap1, Slc37a4, Xrcc2, Tent4b, Agbl2,
Smc1b, Plcd3, Plekhg4, Dvl3, Abcg2, Impg2, Rap1gds1, Crcp, Nsfl1c, Rlim, Tle4, Cep85, Ank3, Cx3cl1, Ppp1r21, Zc3h14, Smg6, Magix, Scaper, Pnpla3, Pms2, Pcnp, Bank1, Acer3, Pigx,
Tspyl2, Acads, Zc3h12d, Usf2, Nhlrc3, Pitpnc1, Skor1, Kif26a, Mvp, Zranb1, Abca2, Fyb1, Plekhb2, Cdk9, Prim2, Hnrnpd, Cacna1i, Myo3a, Usp24, Praf2, Dlgap3, Eif4e2, Wdr75, Dnaaf9, Mrto4,
Mlkl, Proser3, Bltp2, Npc1, Lrig1, Scd, Tmem59l, Fsaf1, Ppp1r35, Chd4, Pask, Dalrd3, Nudt17, Vmp1, Hmgn2, Morn3, Ccdc106, Dyrk1b, Trim28, Lmna, Ascc2, Nos1ap, Acp1, Kcnip4, Bin3,
Mlh3, Mdfi, Fbxl4, Dhrsx, Fra10ac1, Rnf213, Eif3g, C19h16orf86, Epx, Sdk2, Ndufb3, Syt17, Tap1, Clstn3, Prodh1, Eif3i, Stx4, Appl2, Edn3, Nsmaf, Ksr2, Trip10, Stt3b, Clint1, Cox6c,
Sptbn5, Wdr73, Map3k2, Arhgef4, Xk, Ppef1, Phf12, Pls1, Ap4e1, Emcn, Arfgap3, Zfp770, Ace2, Nsun2, Usp54, Tram1, Cfap92, Ccdc50, Tmlhe, Plekhm3, Pbdc1, Pdpr, Tmem134, Ccnd3, Slc4a9,
Irf8, Psmd4, Tmx1, F9, Ptgs1, Mcam, Pkd1l1, Capn7, Slc15a2, Chrna9, Tle1, Lrrc42, Anapc5, Ablim1, Sqor, Spata16, Unc45b, Ccdc90b, Mcrip2, Serping1, Kif15, Zc3h4, Prmt8, Fam161a, Herc6,
Enox2, Cenpo, Gdpd2, Dlx3, Col6a6, Prss36, Sub1, Plekhn1, Rbm45, Ptchd3, Sult2b1, Klrc3, Cpt1c, Exosc8, Ccdc88b, Abce1, Map3k10, Rhod, Syn1, Mill1, Mtr, Hck, Ppp1r12b, Tmem116, Elovl7,
Mxd1, Tyms, Pcbp2, Capn2, Ptov1, RT1-Db1, Prxl2b, Pdia5, Akr7a3, Parp11, Lat, Col17a1, Slc25a29, Pcna, Tsr2, Swap70, Gcc2, Cherp, Itpr3, Myom1, Shc1, Tpp1, Slc7a9, Cyp39a1, Syap1,
Gclc, Hinfp, Psph, Ttc39a, Itpr2, Nup85, Ablim2, Parp4, Ermp1, Dcdc1-ps1, Ada, Cop1, Rbm6, Furin, Ino80, Arhgdib, Rmi2, Cog1, Sema4b, Zscan18, Cfb, Rwdd2b, Tnip2, Cd38, Gabra3,
Mettl21a, Cdc123, Mcm6, Zbtb5, Fcrl5, N4bp1, Ankib1, Mtmr14, Il9r, Abca7, Tex264, Ifnlr1, Hspbp1, Arhgap25, Atp5mc2, E2f7, Csf1r, Dmtf1, Qsox1, Pja1, Zfp521, Atp11b, Ppp4r1, Sox5, Yars2,
Rab3gap1, Themis2, Ppm1h, Syt12, Acsf3, Zfp496, Chd5, Tmem266, Cbfb, Uvssa, Psmd6, Pfkfb4, Rtraf, Ext2, Irag2, Ccdc17, Cep250, Prkag2, Parva, Paxx, Rps4x, Nub1, Pi16, Rasgrp1, Dnttip2,
Syne4, Uckl1, Ip6k2, Lag3, Man2c1, Pax8, Psma7, Hmgxb4, Tmem47, Ly9, Wtip, Srcin1, Qpct, Plat, Rnf130, Sh3bp5l, Cdk12, Cda, Sostdc1, Thpol1, Srd5a3, Ssbp2, Laptm4a, Lrrc57, C10h17orf75,
Mamdc4, Kank4, Nfkbil1, Niban3, Rusc1, Il2rb, Fhod3, Coq9, Lilrb3, Polr3c, Gpld1, Rcbtb2, Fchsd2, Ttc7b, Nudcd3, Fez1, Cse1l, Steep1, Mks1, Rpl3, Cdk5rap3, Aagab, Secisbp2l, H6pd, Acss2,
Crim1, Epc1, Arap1, Ubxn11, Sgce, Gabrg3, Antxr1, Ehd3, Gtf3c5, Serpina7, Cox7b, Efr3a, Rorc, Capn11, Rbm3, Map2k3, Mad2l1bp, Plk4, Tlk2, Snrnp35, Wipi2, Cd9, Tbkbp1, Accs, Rnf11,
Slc11a2, Pdcd11, Cenpf, Pxn, Pknox2, Scpep1, Mthfd1l, Zdhhc21, Suco, Ddx18, Prx, Ap1s1, Jpt2, Scn11a, Itsn1, Tfcp2l1, Rbpj, Vegfb, Acly, Arhgap17, Slc16a3, Atad5, Prkci, Cib4, Itgax,
Mynn, Rps6ka1, Tirap, Pdzd4, Ccnh, Tmem71, Sack1a, Ift57, Igdcc3, Prkacb, Slc35f5, Pih1d1, Ap3m2, Safb2, Cacna1a, Egr2, Taf5l1, Insig2, Tacc3, Kirrel1, Tpgs2, Wdr26, Rabggta, Lctl, Alg3,
Otud3, Celf1, Mtcl2, Agbl1, Myo7a, Apoc1, Mlf1, Endod1, Dok3, Speg, Erich3, Rundc3a, Ubfd1, Potefam1l1, Aggf1, Stk24, Med23, Nol9, Tmem94, Fut8, Prf1, Klhl6, Pik3ap1, Mdga1, Rpl8,
Cpne5, Kcnt2, Cutc, Cds2, Akirin1, Zc3h7a, Rexo2, Mcm5, Crebrf, Lamb1, Duox1, Fam8a1, Plac8l1, Commd10, Pkm, Spats2l, Tln1, Osbpl5, Spdl1, Metrn, Hs2st1, Ube2l6, Tpm3, Dusp11, Lrch3,
Brsk1, Tcn2, Reep1, Tmem41a, Ppm1j, Cwc27, Spop, Rnf144a, Arhgap35, Notch2, Nenf, Sall3, Grm2, Abcf1, Haus5, Pclo, Casp2, Tasor2, Patl1, Gramd1b, Polr2a, Sos2, Pkn3, Slc4a1ap, Gemin5,
Mrnip, Tnfrsf19, Fam81b, Sfxn5, Selp, Map4k4, Fnbp4, Glyctk, Xrcc5, Fkbp3, Tulp3, Ndufa9, Ddx20, Maea, Telo2, Lysmd4, Pnisr, Paip1, Septin14, Slc23a3, Gcn1, Dennd2a, Rgs7bp, Dab2ip, Phf19,
Kdm5c, Exoc1, Pkd2l2, Kmt5b, Plekhh3, Cfap251, Usp12, Kansl3, Caskin1, Tcirg1, Osbpl11, Usp19, Lyrm9, Fat2, Hmgn5, Tmod3, Krt6c, Atg4c, Pycr2, Mmp17, Clhc1, Rsrc2, Mtch2, Tmem106b, Kmt5c,
Ganc, Thbs1, Ctdsp2, Eprs1, Cpvl, Mrps5, Gli3, Ppp1r7, Sltm, Clic4, Tcf7l1, Lrfn2, Rtcb, Sart3, Tmem126a, Fcrl6, Ripk4, Dennd5a, Sh3tc1, Parp14, Ctsl, Zfp110, Ca11, Cib2, Lmbrd2,
Nol4, Pfkp, Nek1, Snrpg, Znrf3, Dnm3, Rbmx2, Bpi, Cacna1h, Asb8, Atxn7l2, Zfp791, F11r, Tfap2a, Nedd9, St14, Cdc5l, Lrp12, Mapk11, Supt5h, Raver1, Kctd3, L1cam, Tmem87b, Ets1,
Cd47, Zdhhc12, Hhat, Zc3h12a, Brd9, Scrn1, Polq, Tlr5, Hspd1, Nlrp3, Ldhb, Tmx3, Abi3bp, Crygn, Trnt1, Prkcz, Tbc1d2b, Pik3r5, Exoc3l1, Arhgap26, Gorasp2, Cela2a, Dip2b, Septin11, Cpq,
C7h19orf25, Pappa2, Scrib, Rbsn, Xrn2, Pde4d, Mdh1b, Mcl1, Rsph6a, Rasal2, Clec3b, Ppfia4, Nup214, Negr1, Elovl2, Crlf1, Phgdh, Rfc1, N4bp2l2, Stx1a, Chtf18, Gigyf2, Eefsec, Dbx2, Gpm6b,
Wnk2, Rin2, Ablim3, Hmcn1, Rnf128, Dnm2, Tnmd, Wdr48, C8h11orf65, Tek, Exosc9, Emc7, Zfp865, Smim7, Mapk14, Ttc24, Phc2, Antkmt, Apcdd1, Eif3d, Acvr2a, Ephx2, Cacna1c, Dll3, Ryr1,
Sptlc1, Arsa, Heg1, Nol12, Cep57, Ankrd24, Lad1, Cops5, Ranbp3, Slco4a1, Tbc1d10a, Snx29, Dcx, Jmjd1c, Stat3, Rpl39, Trappc4, Ntn3, Smyd2, Akr1c3, Uimc1, Ccdc149, Inpp4b, Tnks2, Endov,
Lipa, Wipf3, Prss53, Rasal1, Usp3, Osm, Apod, Faxc, Snupn, Comtd1, Inava, Kpna4, Slc38a3, Mtmr12, Atp13a4, Timm22, Mzt1, Ptgfrn, Cpsf3, Khdrbs1, Map7d2, Ptpmt1, Myrf, Slc6a9, Dnah9,
Hars2, Cfi, Chd8, Zfp330, Ntm, Sf3b3, Pou2f3, Krt15, Kctd19, Cog7, Cd44, Glg1, Bckdk, Pld4, Pald1, Tns1, Pigk, Dhx57, Rara, Bloc1s2, Arpc1b, Clip1, Tceal9, Setd6, Acad9,
Zfc3h1, Hecw2, Pld3, Ppp1r18, Rab37, Tiam2, Wdr44, Fam120b, Sec22c, Acrbp, Rgs12, Pcdh10, Pwwp3a, Psd, Ddah1, Bicd1, Atp2a3, Ms4a14, Plin1, Sgcd, Smarcd2, Dera, Fyttd1, Irak2, Phldb3,
Serpinb6a, Mcm3ap, Cdo1, Slc23a2, Cramp1, Dnajc6, Clic6, P2rx4, Gemin8, Rpe65, Myg1, Pigs, Acadsb, Mau2, Zfp951, Qsox2, Cyp24a1, Stpg1, Thop1, Sharpin, Dgat2, Srprb, Zfp367, Sgcg, Wbp11,
Kank1, Aadacl4, Ak9, Tll1, C2cd5, Npm2, Apoo, Asl, Tmem131, Serac1, Limd1, Cdt1, Mrps31, Tspan8, Lzts3, Igbp1, Plekhg1, Htatsf1, Ptprc, Trim7, Smarcc1, Sulf1, Kidins220, Uqcrh, Gcfc2,
Misp, Gfi1b, Pnldc1, Lhfpl6, Sp3, Arhgef16, Asb5, Pif1, Tpm4, Cd177, Ncs1, Psmd9, Hbs1l, Cacna1s, Nrp2, Lyn, Syf2, Glcci1, Robo4, Stk11, Cep350, Inpp5k, Vav2, Lrriq1, Sik3,
Firrm, Pmfbp1, Xkrx, Mprip, Pdcd5, Il6r, C1s, Amer1, C13h1orf115, Trim14, Ppp2r1a, Tanc2, Cpne7, Taf1b, Kazald1, Eef1a2, Dtna, Mtfp1, Sec62, Elp3, Col19a1, Rpusd4, Kif13b, Mmp20, Fer,
Tmem25, Pkp4, Rcor1, Vps18, Smc2, Rprd1a, Tyro3, Zfp292, Gtf3c3, Riok1, Agtr2, Dync1i2, Ruvbl2, Ndor1, Mcc, Rnf19b, Cysltr1, Sil1, Brme1, Slamf8, Atp6v1b1, C2cd2, Rab3il1, Unkl, Slc6a8,
Ibtk, Sik2, Relt, Cd96, Slc9b2, Hdac2, Chchd2, Pinx1, Ppfia2, Treh, Il2rg, Ctcf, Znf624l, Itgb7, Chd1, Tmem245, Ero1b, Rcc1, Nfkbib, Pja2, Gtpbp1, Ooep, Tasl, Rasal3, Nsun6,
Eml5, Asap2, Chchd5, Pygm, Vps37b, Ncaph2, Nt5c3a, Aldh7a1, Aff3, Bub1, Rtf2, Ribc1, Arhgap1, Ncapg2, Cep192, Fgf11, Uchl1, Wdr35, Dync2i1, Stxbp2, Tm9sf1, Spaca3, Rap1gap2, Pik3c2b, Spire1,
Chrne, Scarf1, Efhc1, Anapc16, Dab1, Myo10, Fscn1, Tcf12, Wdr17, Snx13, Adgrd1, Bnc2, Pithd1, Snx21, Emc2, Slc4a4, Ffar4, Slco2a1, Armc8, Fbxw4, Smu1, Nxpe3, Adk, Txnl1, Usp51,
Kifap3, Phf14, Rpl35, Emc1, Glmn, Cdkl3, Gatad2b, Mtcl1, Shq1, Plcb2, Map9, Dennd4b, Aplp1, Otud5, Ube2d2b, Lims2, Ppargc1b, Map3k11, Kcnn1, Dapk1, Trim50, Pus10, Zc3h8, Cecr2, Pi4kb,
Atp6v1a, Sox17, Tnxb, Uvrag, Efcab5, Rab11a, Fcamr, Gpihbp1, Pknox1, Tktl1, Tox2, Traf3ip3, Dgcr2, Eif3h, Ankrd13c, Il17b, Dnah1, Macrod2, Cfap97, Dixdc1, Gdf9, Slc9a9, Nlrp5, Mrgprf, Rev1,
Kcnip3, Rassf6, Alg9, Ccdc171, Acaca, St7, Rnf20, Erbin, Lgr5, Ung, Synj1, Chst7, Bst2, Ubap1, Mlx, Ric3, Pacsin2, Id3, Srsf11, Spire2, Vamp7, Slc14a2, Bag6, Kif20b, Tbc1d22a,
Ceacam4, Lclat1, Hipk4, Nthl1, Dars2, Emc10, Anln, Garnl3, Sumf2, Guf1, Lamp1, Slc25a20, Tmem259, Arid2, Pidd1, Tmem106c, Sart1, Camk2d, Tbc1d10c, Btn1a1, Pigr, Tom1, Mapk8ip2, Bdh1, Tcea2,
Parvg, Tspan14, Pxdn, Mapk7, Stxbp5, Erg, Ptchd1, Pax1, Epha1, Magi3, Pgd, Tesmin, Ankrd44, Uggt1, Rassf4, Tbcd, Afg2b, Rcn2, Ptpn21, Bphl, Mindy1, Sdf2l1, Myo1g, Mylip, Babam1,
Llph, Limch1, Aldh2, Gata5, Trim37, Ip6k3, Pex6, Spats2, Ptpn23, Ncor1, Scap, Pfkfb3, C19h16orf46, Dpagt1, Chpt1, Katnip, Paqr6, Mavs, Rpn2, Chd3, Fgf22, Postn, Hmmr, Jcad, Abtb3,
Ppil2, Lcmt1, Ppp1r3f, Serpine1, Ppp6r3, Jmjd4, Dpp3, Crppa, Tysnd1, Ston2, Zbtb32, Rgs5, C14h1orf146, Etv6, Grcc10, Cap1, Skic2, Celf2, Unc119, Poglut1, Cope, Dyrk1a, Fcf1, Adgrg5, Adap1,
Rnps1, Fpgs, Pip4k2a, Rhbdl2, Sdad1, Sec24a, Sars1, Nrtn, Tmem98, Efhd1, Arhgap30, Yju2, Lcn12, Nfs1, Sptbn1, Bod1l1, Gtf3c2, Thap12, Kng1, Adgrg6, Armh4, Gnb2, Frmpd4, Polr2b, Pdcd2l,
Cmip, Wfdc3, Fastkd2, Timm21, Cux1, Selenbp1, Tmem175, Cpo, L3mbtl1, Asb9, Fxr1, Mier3, Ppp2r2a, Ppp2r5b, Col12a1, Ska2, Asic1, Apc, Tdrd5, Col11a1, Crip1, Ddn, Mbp, Slc4a7, Ostm1,
Slc25a22, Hhip, Nabp1, Cd22, Nisch, Lpar4, Sdc1, Csnk2b, Prok1, Mocos, Kat6b, Vmac, Cxcl16, Smc3, Mrps6, Psmg3, Ppfibp2, Adam9, Pnma3, Zfp605, Ralb, Acat2, Slc2a1, Slc39a4, C14h7orf57,
Ddah2, Btbd16, Psme3, Hdip1, Nckipsd, Mapkapk2, Chchd6, Gfra2, Nop53, Zfp786, Lrrc66, Sh2d1b, Prex1, Rgs17, Myo7b, Nipsnap2, Thsd7a, Bik, Dipk2b, Colec11, Slc35f3, Lamp5, Fnbp1, Clip2, Ahnak,
Emilin3, Tor3a, Stx5, Mrpl23, Cct4, Tnfsf14, Ints12, Zfp647, Rmdn3, Nectin1, Angpt1, Adgrf1, Helz2, Nsd2, Nkx2-3, Stat5a, Bltp3b, Mrpl28, Glrx3, Scn8a, Washc2c, Rpp30, Afdn, Naa40, Srrd,
Utp20, Prpf31, Caap1, Tspan1, Slc5a12, Smyd5, Agmat, Hfm1, Fxyd5, Dpysl3, Scyl2, Ankmy2, Ggct, Unc93b1, Laptm4b, Adam22, Slc45a1, Piwil2, Lekr1, Lmo7, Nudt19, Kmo, Rnpepl1, Hivep3, Pvr,
Pex11g, Sh2d3a, Noc3l, Nmrk1, Pex16, Mtmr3, Fnta, Map2k2, Col6a5, Zfand4, Fos, Mroh2b, Mmrn2, Btd, Slc9c1, Rab35, Slc25a19, Ccdc12, Dock1, Tex10, Armc2, Rapgef6, Myo18b, Rgcc, Kif16b,
Hpgd, Coil, Rusc2, Klhl25, Anxa2, Muc4, C3h9orf78, Bin2, Numbl, Lpcat4, Cbx4, Klc2, Pcsk5, Dok2, Gtf2h4, Rpl37, Fbxl12, Meis1, Mxra8, Vps37d, Stra6, Samsn1, Akr7a2, Tgm2, Zmat4,
Enpp2, Zdhhc9, Oas3, Folh1, Pde12, Rc3h2, Fermt2, Styx, Lgr6, Alg12, Mest, Faxdc2, Sema3a, Mapk4, Thsd7b, Syt1, Rabl3, Arhgef37, Syt9, C2, Itpkb, Ipo7, C1qbp, Zxdc, Garin3,
Tex30, Gprc5a, Tollip, Uty, Fancb, Cog3, Axdnd1, Klf8, Tsc22d3, Eef1b2, Epb41l5, Mfap4, Khsrp, Trmu, Zfp612, Tep1, Man1a2, Fgd2, Sigirr, Slc6a15, Csnk1g2, Stmn4, Lbp, Scnn1a, Vdac2,
Rnf14, Phf20, Heatr5a, Ftsj3, Leng8, Osbpl7, Tm7sf2, Phactr1, Rps6ka5, Slc26a2, Purg, Zfp592, Agbl4, Actr1b, Plp2, Plekhg5, Sparc, Gpr162, Mis18bp1, Ehf, Cln8, Polr2i, Orc3, Zfp622, Tns2,
Gpatch11, Stmn1, Lamtor2, Vamp3, Cdh24, Pik3cg, Atp2a2, Vsig10, Abca8, P2ry2, Ddx55, Pard3, Brd7, Tceal5, Gstm4, Ptgir, Il12rb2, Snrk, Nckap1, Gdi1, Dusp19, Sema3f, Acin1, Fndc4, Tenm2,
Znf783, Fam89b, Nxph4, Nemf, Epha10, Cacng4, Rgl3, Ogg1, Mdh2, Pcnt, Mxd3, Naaa, Cybc1, Rad23a, Pomt2, Tnfrsf14, Mcm9, Sh3pxd2b, Cep41, Brd4, Nmnat1, Drp2, Def8, Dhcr24, Pigp,
Phlda2, Arr3, Prrc2b, Man2a1, Rabgap1, Adap2, Ttc38, Rock1, Yes1, Aatk, Draxin, Esrp1, Ccdc40, Gnat3, Pik3r4, Maz, Kiaa1328, Ccdc63, Sack1e, Ppp1cc, Sapcd2, Stat1, Gabrr3, Rpl18, Usp48,
Mak, Plac1, Fcho2, Snapc4, Haus8, Otc, Zbtb7b, Hopx, Gatd1, Evl, Cttnbp2nl, Mov10l1, Ntmt1, Scyl3, Ptp4a2, Mllt11, Pak4, Rps6ka6, Gusb, Lcn10, Hadh, Thap3, Serpina12, Znf454, Upf3a,
Tert, Slc24a2, Lnx1, Slc45a4, Lrrc74a, Trip12, Dapk2, Ssrp1, Cnbd1, Mmp11, Dlg5, Pcnx1, Boc, Slc16a1, Spag5, Acss1, Usp34, Esrrg, Dyrk3, Ash2l, Mrc2, Timm50, Iqgap1, Eif6, Gabrr2,
Fcgbp, Dbn1, Pard3b, Brf1, Zup1, Pacrgl, Exoc3l2, Sypl1, Cep55, Memo1, Bub1b, Apc2, Emp3, RT1-Ba, Afap1l1, Rasef, Hsd17b10, Nrep, Dnajc15, Cyria, Sh3bp5, Erc2, Trappc13, Sra1, Oxct1,
Il27ra, Mfap1a, Ubald2, Pdcd6ip, Ss18, Cfap77, Polr3e, Parp8, Dpep2, Usp7, Tmem123, Plbd2, Ncoa2, Slc25a36, Epb41l4a, Slc10a3, Magoh, Carnmt1, Fgd3, Nup210l, Hemk1, Dyrk4, Kctd17, Pim3, Cldn2,
Zfp658, Slc7a8, Hmg20a, Fbh1, Apof, Tmem176b, Top3a, Rab8b, Krabd3, Ror2, Ncln, Nr1i3, Sema6c, Rtkn, Cxhxorf58, Rpl10, Frg1, Arvcf, Abhd2, Kat2a, Nup98, Nbeal2, Ciz1, Dpcd, Dagla,
Rnmt, Dhx30, Flt3lg, Plek, Dcakd, Yap1, Slc43a3, Gnl3, Golm1, Srm, Mrpl21, Dhx40, Mrpl42, Lamc3, Triobp, Tfap2c, Rbl2, Angptl6, Gp6, Wdr74, Mertk, Anapc15, Dock11, Zpr1, Sf1,
Stac3, Nrk, Adamts17, Copg1, Vgll3, Alas1, Ltbp1, Mphosph9, Gata6, Myo16, Kcnd1, Eif2ak2, Mtmr1, Nabp2, Krr1, Alg5, Dcst2, Tsen34, Cdkn2a, Abtb1, Mmrn1, Kmt2b, Poglut3, Chuk, Galnt14,
Fasn, Bmp15, Pde4c, Tepsin, Timm10b, Snx9, Bbs7, Shcbp1, Gpbp1l1, Utp4, Insl3, Numa1, Zfp174, Dennd1c, Rhbdd1, Sigmar1, Slc18b1, Polb, Capn1, Zdhhc8, Slc29a2, Mpnd, Tmc1, Harbi1, Meis2,
Prkg1, Rgs14, Tbccd1, Capn15, Myf6, Alox12b, Acer1, Vps35l, Atr, Slc27a6, Dock3, Drd2, Itgb4, Enah, Shroom4, Samtor, Arfgef3, Rfxank, Dlat, Maged2, Sema4c, Rps6kb2, Tcf7l2, Trmt6, Gk,
Gpx7, Svil, Mapk12, Mark4, Tor4a, Edem1, Grin2c, Sbno1, Fgd6, Pianp, Lrrk1, Ghdc, Pde6a, Slc44a2, Stradb, Adamtsl5, Gzma, Recql5, Mon1a, Rap1gap, Osgin1, St6galnac2, Dgkz, Prrt1, Ift25,
Nt5e, Plxnc1, Ccdc198, Creb5, Lmf2, Gsn, Prr3, Garin1a, Kmt2c, Pias1, Chlsn, Ydjc, Nt5dc3, Myo5c, Ncapd3, Map3k1, Echdc3, G3bp1, Mark1, Cactin, Vil1, Map1s, Prkaa2, Fhdc1, Pik3r6,
P4ha3, Nxnl2, Arhgef9, Stau1, Exosc5, Ccl22, Myh14, Mbnl3, Iqub, Prdm2, Coq3, Cox11, Extl3, Ano4, B3gnt9, Retreg3, Pgap3, Cfp, Il27, Kif4a, Pde3a, Ptprb, Ess2, Slc25a32, Atoh8,
Dgat2l6, Anxa9, Phc3, Nectin2, Zbtb3, Kcnc4, Smox, Plxna2, Mov10, Ddhd1, Itgb1bp1, Hspa9, Ido1, Rab2a, Prcc, Loxl4, Fdps, Rbm19, Cct6b, Eif2s3, Zfp711, Morc4, Cd276, Dclk3, Nrdc,
Cnksr2, Rhbdf2, Wdr25, Dynlt3, Cct7, Gprc5b, Frzb, Med26, Myo1e, Rpe, Stox1, Htr3a, P3h3, Dpp9, Tbc1d24, Arpc1a, Chpf, Gpr143, Atp11a, Bptf, Art3, Rs1, Otogl, Vps4a, Tango6,
Agpat1, Grk4, Zmat1, Ubxn2a, Sacm1l, Ccng1, Tada2b, Pax5, Cav1, Dnai4, Sh2d6, Nqo1, Tnfsf15, Col18a1, Nasp, Kif18a, Trim55, Dis3, Sqstm1, Hnrnpul1, Akap13, Rarres2, Xylt1, Cpz, Pnkd,
Sema3g, Etv5, Cryl1, Dnaaf6, Tesk1, Strbp, Pdk2, Panx1, Megf6, Slc35b2, Rec8, Hagh, Hoxa3, Sf3b2, Cmtm4, Ccdc134, Alpk3, Psd4, Marchf6, Aebp1, Tmem11, Pkp1, Sgca, Slc25a5, Arnt2,
Rai1, Jaml, Ak3, Ackr2, Derl1, Acbd4, Ammecr1, Tnrc18, Nrbp1, Pdgfb, Kif1c, Ecsit, Acox3, Abtb2, Ostc, Hoga1, Gas7, Snrpb, Bicdl2, Eif4g1, Mapkapk5, Dmxl2, Flt1, Atp9b, Scn4a,
Dmrt3, Adcy4, Shprh, Tcerg1l, Ano8, Prss50, Cpxm2, Lpin2, Wars1, Pdk3, Tmem41b, Wdr62, Pias4, Grsf1, Tbk1, Ndfip2, Erbb4, Atg7, Dsc2, Morc3, Ddx54, Gxylt1, Lrch1, Vbp1, Agfg1,
RT1-DOb, Dnaaf10, Tfr2, Acvr1b, Igf2bp3, Hsf4, Adgrb1, Toe1, Fto, Mro, Nsmce2, Myof, Il18rap, Pik3ip1, Chm, Fbxl16, Luzp4, Zfp507, Smg5, Mettl8, Slc10a7, Rsph14, Tmem185a, Taf11, Stap1,
Pwp1, Slfn2, Dvl2, Tmprss7, Dazap2, Pou6f1, Slc35d1, Tnfsf11, Macc1, Setd1b, Tarbp1, Bnip2, Rps18, Cntrob, Atg16l2, Homer1, Adam19, Msi1, Slc25a43, Sytl5, Rhbdf1, Txndc11, Sirt5, Mff, App,
Cdc42bpa, Plekha5, Pla2g4c, Tgfbr2, N4bp3, Apobec3, Asb12, Tbc1d9b, Stkld1, Csk, Mycn, Gnb1l, Slc38a5, Tex14, Pdcd10, Pla2g15, Pdzd2, Ift172, Tnfrsf21, Sphk2, Ap2a2, Agtrap, Cd164l2, Fam204a, Phrf1

Disease: Thyroid Carcinoma, Nonmedullary 1
Identifier: DOID:9006971
Synonyms: NMTC1; NMTC3; THYROID CANCER, NONMEDULLARY, 1; THYROID CANCER, NONMEDULLARY, 3
Parent terms: is a papillary thyroid carcinoma
